GO term: phosphatidylinositol 3-kinase complex, class IA
Species: Xenopus tropicalis
Database: Gene Ontology annotations
Description: A class I phosphatidylinositol 3-kinase complex that possesses 1-phosphatidylinositol-4-phosphate 3-kinase activity; comprises a catalytic class IA phosphoinositide 3-kinase (PI3K) subunit and an associated SH2 domain-containing regulatory subunit that is a member of a family of related proteins often called p85 proteins. Through the interaction with the SH2-containing adaptor subunits, Class IA PI3K catalytic subunits are linked to tyrosine kinase signaling pathways.
Identifier: GO:0005943
Synonyms: 1-phosphatidylinositol-4-phosphate 3-kinase, class IA complex; 1-phosphatidylinositol-4-phosphate kinase, class IA complex; class IA PI3K complex; phosphoinositide 3-kinase complex, class IA
Parent terms: is a phosphatidylinositol 3-kinase complex, class I
Aspect: cellular component
Evidence codes: IBA biological aspect of ancestor

Genes annotated directly: part of, IBA (5):
pik3ca, pik3cg, pik3r1, pik3r2, pik3r3
